Organism: Homo sapiens
Source: Harmonizome dataset HMDB Metabolites of Enzymes
Set type: metabolite
Association: protein-metabolite associations by manual literature curation
Measurement: association by literature curation

Genes (34):
LIPE APOB SLC27A1 DGAT1 LIPG CEL LIPF APOA5 CPT1A PLB1 LIPC CETP MOGAT2 PNLIPRP2 LIPA PNPLA4 MOGAT3 APOA1 APOC3 MTTP APOE MOGAT1 CES1 APOA4 MGLL
CPT1B PNPLA3 DGAT2 PNLIPRP1 CPT2 LPL P4HB CD36 PNLIP

Set: TG(24:1(15Z)/24:0/18:3(9Z,12Z,15Z))
Link: http://www.hmdb.ca/metabolites/HMDB52022
